# methionyl-tRNA formyltransferase activity

Organism: Saccharomyces cerevisiae S288C
Source: Gene Ontology annotations
Aspect: molecular function
Evidence codes: IBA biological aspect of ancestor; IDA direct assay; IEA electronic annotation; IMP mutant phenotype

Catalysis of the reaction: 10-formyltetrahydrofolate + L-methionyl-tRNA + H2O = tetrahydrofolate + N-formylmethionyl-tRNA.

Genes annotated directly (1):
- FMT1 (methionyl-tRNA formyltransferase): enables, IMP PMID:10781559; IDA PMID:12549912; IEA; IBA

Identifier: GO:0004479
Parent terms: is a hydroxymethyl-, formyl- and related transferase activity; is a catalytic activity, acting on a tRNA
